# resistance to chemicals: decreased (copper(II) chloride)

Organism: Saccharomyces cerevisiae S288C
Source: Saccharomyces Genome Database phenotype annotations

Genes whose perturbation gives this phenotype (1):
- EBS1 (Ebs1p): overexpression, classical genetics PMID:16467471

Parent terms: is a resistance to chemicals: decreased
